Organism: Homo sapiens
Source: ChEA3, Enrichr query co-occurrence library
Content: the 300 genes that most often appear with the factor in gene lists submitted for enrichment analysis

Co-occurring genes (297):
ZNF208, NCOA3, ZNF99, ZNF257, FGFR1, PCDHB16, ZNF492, CXCL10, EGR1, ZNF729, ZNF728, ZNF560, DLEC1, PEG3, FMO4, KIT, ZNF486, LGALS12, LRP1B, PXDN, ZNF98, SLITRK2, PMEL, FMN2, CADPS2,
CPAMD8, ZNF429, ADGRL3, CNTN1, SERPINB8, ZNF253, MME, CHRDL1, PCDHB5, CXXC1, NTRK2, DDR2, COL11A1, NLGN1, NRXN1, BCHE, ANO5, ZNF117, CA8, P2RY1, VSIG2, PDE3A, TOX4, ARHGAP42, TTN,
NRCAM, CSMD1, RYR2, POSTN, C3, METAP2, ZNF626, ZNF578, ZNF804A, CDH19, HECA, ZNF493, ZNF727, THBS1, HOOK2, HPGD, NEB, PSMA7, TENM1, RETREG1, PCLO, UNC5D, MAMDC2, PTP4A3, CXCR4,
PI15, SYT1, VCAN, CCL2, FOS, ADGRV1, PRUNE2, PTGS2, NEGR1, FCGBP, CES1, EPHA6, ZNF100, ZNF595, PREX2, MMRN1, LRRTM4, KCNMB3, DIO2, ZNF91, FRAS1, LRCH4, NCAM2, ZNF732, GDF15,
IGFBP5, FADS1, COL14A1, PAEP, PCDH7, BHLHE40, LAMA4, ETV1, MYOM1, ZNF85, GREM2, ANGPTL1, TGFBR3, PDGFRA, COL1A1, EDIL3, CDH2, PCSK5, ZNF714, ZNF681, ZNF43, B3GALT2, SCN3A, SVEP1, KLF4,
SEMA3A, SOX6, COLEC11, SERTAD4, RELN, PDK4, GRIK5, OBSCN, ZNF717, GUCY1A1, DDX11, CPE, IGSF11, ZNF90, CYP21A2, CFI, MTUS2, LMO3, GABRB3, FILIP1, GAP43, SUSD4, NBEA, NPNT, FBF1,
COL12A1, LUM, F13A1, EMB, PCDH17, ZNF737, ZNF675, PDE5A, VAT1L, AURKB, CHRM3, DACH1, MYH11, RAB27B, CCDC68, CNTN4, RNF150, PLSCR4, TET1, EGLN3, PROS1, MUC4, ADAMTS5, PLIN4, ATRNL1,
ZNF385D, PLA2G4A, HMCN1, CENPF, KIF5C, SGMS2, SEMA3D, CXCL12, MPP2, SYNE1, EBF1, NEFH, FLRT2, ZNF716, SEMA5A, ADGRB3, RGS18, FMN1, TINAGL1, DPP6, FLT1, ACTG2, COL6A6, GPC3, MOXD1,
MEIS1, NPRL3, CCDC80, LRIG1, PTPRZ1, LUZP2, ARRDC4, NLRP2, HYDIN, NRK, ALDH1L2, GHR, CACNA1H, POLR2D, CSRNP3, TSHZ2, CPA4, LHFPL3, CNTNAP2, SCUBE2, MTUS1, NAV3, ATP1B2, PRKCSH, DDIT4L,
RUNX1T1, HOOK1, CD36, CHEK2, MYOM2, SFRP1, SLC35F1, EFNB3, C1QTNF1, CHST9, ZNF107, ETV5, RGS5, ZFHX4, PKIA, LPAR1, SORBS2, NOVA1, EPHA3, CYP39A1, TFCP2L1, IFI44L, KDR, PRKCQ, SEMA6D,
CP, MGP, MUC5B, SORL1, GRIA3, PRKAR2B, EDNRB, RASGRP2, SCG2, GATM, NR4A2, MED12L, GRIA2, NFIA, NFIB, PON3, ANO1, NTS, PCDH9, IGFBP6, GRIN2A, SMIM29, ZNF141, ZNF93, FN1,
PROX1, FHDC1, FOXP2, LPL, GPM6B, IGF1, OSER1, ZFPM2, ADAMTSL3, LONRF2, COL9A3, FLRT3, DCLK1, ZNF483, FZD9, CTNNA2, TPTE, ALDH1A2, LAMA2, TENM2, PLCXD3, ALCAM

Transcription factor: ZNF676 (zinc finger protein 676)
